GO term: meiotic spindle assembly
Species: Arabidopsis thaliana
Database: Gene Ontology annotations
Description: The aggregation, arrangement and bonding together of a set of components to form the spindle that contributes to the process of meiosis.
Identifier: GO:0090306
Synonyms: spindle assembly involved in meiosis
Parent terms: is a meiotic spindle organization; is a spindle assembly; part of meiotic chromosome segregation
Child terms with annotated genes: spindle assembly involved in male meiosis (1)
Aspect: biological process
Evidence codes: IMP mutant phenotype

Genes annotated directly (1):
- SMG7 (Telomerase activating protein Est1): acts upstream of or within, IMP PMID:18544632

Further genes annotated to more specific terms (1):
ATK1
